# regulation of programmed cell death

Organism: Mus musculus
Source: Gene Ontology annotations
Aspect: biological process
Further genes annotated only to more specific terms: 1730
Evidence codes: IEA electronic annotation; IGI genetic interaction; IMP mutant phenotype; ISO sequence orthology; ISS sequence or structural similarity

Any process that modulates the frequency, rate or extent of programmed cell death, cell death resulting from activation of endogenous cellular processes.

Genes annotated directly (15):
- Map3k5 (mitogen-activated protein kinase kinase kinase 5): acts upstream of or within, IGI with Ywhaz PMID:19451227
- Ywhaz (tyrosine 3-monooxygenase/tryptophan 5-monooxygenase activation protein, zeta polypeptide): acts upstream of or within, IGI with Map3k5 PMID:19451227
- Cntf (ciliary neurotrophic factor): involved in, IEA
- Cryab (crystallin, alpha B): acts upstream of or within, ISO PMID:23542032
- Ing1 (inhibitor of growth family, member 1): acts upstream of or within, IMP (regulates programmed cell death) PMID:12054579
- Tigar (Trp53 induced glycolysis regulatory phosphatase): involved in, IEA
- Zdhhc17 (zinc finger, DHHC domain containing 17): acts upstream of or within, ISO | involved in, IEA; ISO
- Acer3 (alkaline ceramidase 3): involved in, ISS; IEA; ISO
- Cxcr4 (C-X-C motif chemokine receptor 4): involved in, ISO
- Pax2 (paired box 2): acts upstream of or within, IGI with Bcl2 (regulates programmed cell death) PMID:16672320
- Ccl3 (C-C motif chemokine ligand 3): involved in, ISO; IEA
- Ccl5 (C-C motif chemokine ligand 5): involved in, ISO
- Slc7a11 (solute carrier family 7 (cationic amino acid transporter, y+ system), member 11): involved in, IEA
- Casp6 (caspase 6): involved in, IEA; ISO
- Bcl2 (B cell leukemia/lymphoma 2): acts upstream of or within, IGI with Pax2 (regulates programmed cell death) PMID:16672320

Identifier: GO:0043067
Parent terms: is a regulation of cellular process
Regulates: regulates programmed cell death
Child terms with annotated genes: regulation of apoptotic process (1685); positive regulation of programmed cell death (690); negative regulation of programmed cell death (1111); regulation of retinal cell programmed cell death (7); regulation of programmed necrotic cell death (31); regulation of ferroptosis (34); regulation of hydrogen peroxide-mediated programmed cell death (18); regulation of autophagic cell death (5); regulation of cornification (1)
